rapid
Homo sapiens, Harmonizome dataset GeneRIF Biological Term Annotations

Set type: biological term
Association: gene-biological term associations from literature-supported statements describing functions of genes
Measurement: association by literature curation

Genes (665):
SLC16A1, MCL1, PLD2, APOA1, JAK2, CYP24A1, ADIPOQ, APOM, HBA2, DYNLL1, CDH1, F2, DUX4L1, MIR106A, RPL41, CYP1A1, FOXO3, MRE11, GAPDH, NR5A2, VEGFA, TNFAIP6, SIRT3, MSX1, FLT3,
PIM3, STRN, COMT, LCT, ABL1, SARM1, DUSP6, RAB4A, AGTR2, CACNA1C, PPARGC1A, MIR146A, LAT, MITF, NFATC4, TXNIP, ACSM4, TIMP1, TMSB4X, BGLAP, KPNA4, CHD1L, CYP2E1, PTPA, FABP3,
TP53, LAG3, SYT1, FSHB, PIM1, IL10RA, CYP2A6, SVIL, ANKRD13D, IGFBP1, SERPINE2, IL3, HRH2, EPHX2, C9orf72, P2RY2, TGFB1, CD177, AGXT, DIO2, NDEL1, TCF7L2, ARMS2, NPPB, UNG,
CACNB2, PLTP, DMD, SPECC1L-ADORA2A, PSEN1, RHO, INS, TNFSF10, CD83, CXCL1, MYC, PGF, SATB1, IRF6, CAT, AS3MT, SSBP1, GP6, IGFBP2, RAB5A, GFAP, KCNH2, CASP1, ANO10, SAMHD1,
F10, MDM2, WRN, APOE, LEP, SRSF2, VAMP8, TCN2, DHRS4, KCNK9, RIPK2, COP1, PSME3, APP, HGF, NFE2L2, ITGA5, SLC47A1, CTNNB1, BBC3, FGF2, P2RX7, PDGFRB, RAB11FIP1, CDK2,
BIRC5, ABCB1, PTPRN, LACRT, PTH, OCRL, HIF1A, PTX3, NRP1, CCND1, FGFR3, YAP1, ENPP3, RUBCN, PINK1, TP53I3, AVP, NFKB1, TBX21, NBN, AAK1, DEL22Q11.2, CYSLTR1, KCNN4, BAX,
FGF23, SRD5A1, CXCR4, SERPINE1, SERPINB7, IL1B, RPS3, APOA4, VCAM1, SCN5A, MAPK8, ADORA2A, NR3C1, DEFA3, SOX2, PTH1R, CDK5, SRC, DRD2, SSTR2, MIF, ST14, COL1A1, ZEB1, SPARC,
AKR1C3, HRH1, EGR1, XIAP, MSLN, COX4I1, CNR1, CD244, MARCHF8, CNR2, RAN, CD70, BCL2L1, MET, SLC8A3, BAD, IFNAR2, APOBEC3G, ITGA4, ZAP70, TLR5, MMP2, CAV1, TRIM5, PTGDS,
CCNB1, MCM7, FCGR3A, DTL, PLK1, ATF3, BCAR1, NAB1, SLC12A1, IL23A, PKHD1, NR0B2, IRF1, SLC38A2, RHOBTB2, GNAQ, SLC2A4, P2RY12, LBP, CASR, NOS3, CDKN2A, SLBP, RUNX1, KIT,
ELAVL1, TRPM5, TOP2A, COMP, EWSR1, OPA1, ETV6, CD44, TIMM17B, ERG, PIK3R1, TARDBP, SLCO1B3, ANXA6, TRIO, IL7R, F13A1, PRKN, WT1, RYR1, PPBP, CHRM3, GHRL, TERT, CTSK,
UGT1A1, CYP19A1, F2RL1, SLC6A3, CEACAM1, FGF1, HDAC4, IL13, HLA-B, MIR21, TGFBI, PLG, CYP2C9, INSR, TRAF6, SLC30A8, CDK1, ETFB, CLLU1, IL1RN, PELO, KCNK3, MTOR, SSRP1, COL4A5,
TRIM27, NOD2, IGFBP3, AURKB, PNP, ADRB2, TRPV4, CHUK, MKI67, SLC46A1, PCBP2, CD40LG, NFKBIA, IGF1, PXN, SEC14L2, VASP, KIF11, ERI1, CIC, EGR3, EP300, ROCK1, RPS6KB1, ESR1,
RP1, DEFB1, TWIST1, NUP98, MCM6, RB1, FAS, CGA, POU2F1, PPRC1, TNFRSF11B, RGS13, PLAU, VCL, EPAS1, EGF, DHCR24, FMR1, SYK, SLCO1B1, CCDC28A, VDR, IFN1@, MAPK3, STAT3,
JAK1, CR1, HSF1, DUOXA2, RIPK1, KEAP1, CCNT1, HCST, RET, NEWENTRY, ITGB1, LIN28A, SELL, PTGS1, HSPB1, GSTT1, DEFA1, IL6, FOXP3, ANKRD13B, ATF4, IL4, CCL27, MYOG, TLR2,
NAIP, CRP, FKBP1B, PLK2, NIBAN2, GNB1, DOK1, BCR, NRIP1, FLI1, PARP1, MME, TNFSF13B, IL7, CXCL2, LRP1, FGFR2, CLEC4D, POU5F1, GRB2, TTK, MYH9, ASGR2, ERAL1, CDKN1B,
LORICRIN, IL2, ATM, NR4A2, DYSF, AHR, TNFRSF4, POMC, BIRC2, TGM2, NR4A1, SOS1, ANGPT2, OR3A1, CDA, CYP2D6, NFAT5, GNAO1, SLC47A2, C5AR1, ALDH1A1, SMN1, ACYP2, PCK1, HAS2,
SLC1A1, KIAA0319, SUMO1, SNCG, ESR2, SLC3A2, SLC4A1, DOCK3, SPECC1L, TRPV1, SELP, F8, SRGAP2, GNA13, CD200, PICALM, ATR, GCG, TXNRD1, CREB3L1, EIF4EBP1, GSTM1, CTBP1, SHBG, F2R,
KCNQ1OT1, HMGCL, SMAD4, TGM6, NCOA3, NAMPT, SGMS2, ITPA, KCNQ1, CHRNA7, DHCR7, LHCGR, ALK, NPY, TP73, CXCL8, SMN2, CCN2, INSM2, GHR, ACLY, CDC6, IFNB1, TACR1, PPT1,
ASGR1, IL1A, NAT2, PTPN11, UBE2D3, DNM2, SLC16A4, EPO, ITGB2, ARHGEF1, HLA-DQB1, SKP2, ANXA2, FKBP1A, VWF, PDGFRA, CLU, CFTR, ARRB2, ITGA2, IL10, CX3CL1, POLR2A, THBS1, CDC34,
IL27, ATXN1, NOTCH1, SELE, AKT1, WAS, CD86, RNF13, NPHS2, CUL1, UCK2, HMOX1, SREBF2, BDKRB2, LCN2, ATF2, HTT, ICAM1, CDT1, HNRNPH1, POLR2E, PDPK1, CXCL5, NANOG, ALOX5,
IL4R, FCGR2B, CXCL10, FCGR1A, CCR4, CHEK1, DAOA, TLN1, KIR2DS3, HNRNPD, SGMS1, TFPI, NFATC3, FCN2, STAB2, CDC25A, PRKRA, FH, GRPR, PLAUR, HAS1, RHOC, S100A7, NLRP3, FMNL1,
SELENBP1, UTS2, IFNL3, FCER2, CTCF, CALR, SYT14, RELA, GNA12, IFNG, CADM1, CCR5, NAT1, SNAI1, GZMK, PIPSL, CASP8, SPHK1, BDNF, APTX, PIK3CG, CXCL16, EGFR, NTRK1, CDK9,
NOS2, ZG16B, IRF8, RGS1, AMER1, IL25, SOD1, ADAMTS13, PTK2, RPS19, RELN, LAMTOR2, ANKRD13A, NRP2, KMT2A, PIK3R2, RBL2, LMNA, POLG, LDLR, GC, CD200R1, SMPD1, IL13RA1, ENG,
HCRT, IL22, SHOX, GSK3B, PKM, RPA1, EPHA2, RHOT1, TNF, STAU1, NPM1, CPLX1, PTPRC, CASP3, MAPT, USP42, NOX5, DUOX2, CXCR1, H2AX, CYP21A2, F7, CD14, KAT5, MMP9,
AICDA, IL18, IL6ST, FGF10, ITGA1, ATP2A2, SLC6A4, ANGPT1, E2F1, HBA1, RHOT2, ELL, LGALS7, CCL4, PLEKHB1, CDKN1A, HAVCR2, KLRK1, TLR9, CXCL12, BIRC3, IRF3, CFH, IKBKB, SLC8A1,
TTR, SHC1, NUMB, DUSP1, TNFSF4, ALB, MIR222, VAMP7, SLC8A2, TLR4, STAR, SIDT1, BNIP3, IFNGR1, ALDH2, MECP2, BAP1, DHRS2, ACSL5, CYBA, PAWR, KDR, SRSF1, MAPK14, FBXW7,
SERPINB1, BMP7, THRB, TSPY1, NPC1L1, CUL5, IGF1R, MMP14, BRCA1, CCL21, KITLG, LCAT, PRSS2, KRAS, PIM2
